Organism: Caenorhabditis elegans
Source: WormEnrichr library Coexpression Predicted GO Biological Process 2018
Set type: genes predicted for the term from their co-expression with genes already linked to it

Genes (35):
- zen-4 (Kinesin-like protein)
- efl-1 (E2F/DP family winged-helix DNA-binding domain-containing protein)
- ndc-80 (Kinetochore protein ndc-80)
- mcm-10 (Protein MCM10 homolog)
- mcm-4 (DNA replication licensing factor mcm-4)
- rsp-5 (putative splicing factor, arginine/serine-rich 5)
- cdk-1 (Cyclin-dependent kinase 1)
- nasp-2 (Tetratricopeptide SHNi-TPR domain-containing protein)
- skp-1 (mammalian SKIP (Ski interacting protein) homolog)
- eme-1 (Crossover junction endonuclease MUS81;ERCC4 domain-containing protein)
- pmlr-1 (FHA domain-containing protein)
- Y49F6B.9 (RBR-type E3 ubiquitin transferase)
- T19H12.2 (Acidic leucine-rich nuclear phosphoprotein 32-related protein 2)
- dxbp-1 (DNA/RNA-binding protein Kin17 WH-like domain-containing protein)
- slx-1 (Structure-specific endonuclease subunit SLX1 homolog)
- orc-5 (Origin recognition complex subunit 5 C-terminal domain-containing protein)
- isy-1 (Protein isy-1)
- rpa-2 (Replication protein A C-terminal domain-containing protein)
- tdp-1 (Tar DNA-binding protein homolog 1)
- pqbp-1.1 (WW domain-containing protein)
- ari-1.4 (Ariadne domain-containing protein;RBR-type E3 ubiquitin transferase)
- rpa-1 (putative replication factor A 73 kDa subunit)
- cec-7 (Chromo domain-containing protein)
- pcn-1 (Proliferating cell nuclear antigen)
- vrk-1 (Serine/threonine-protein kinase VRK1)
- him-10 (Kinetochore protein Nuf2 homolog)
- ctf-4 (WDHD1/CFT4 second beta-propeller domain-containing protein)
- zipt-2.4 (Zinc transporter ZIP3)
- eri-5 (Protein kinase domain-containing protein;Tudor domain-containing protein)
- immt-2 (MICOS complex subunit MIC60-2)
- swsn-2.2 (SWI/SNF chromatin-remodeling accessory subunit 2)
- hcp-4 (HoloCentric chromosome binding Protein)
- smg-4 (UPF3 domain-containing protein)
- bub-3 (Mitotic checkpoint protein bub-3)
- H35B03.2 (Ribonuclease P protein subunit p30)

Set: DNA replication, Okazaki fragment processing (GO:0033567)
